Organism: Homo sapiens
Source: miEAA, miRPathDB Reactome mature

microRNAs (40):
hsa-miR-423-3p hsa-miR-668-3p hsa-miR-6853-5p hsa-miR-6756-5p hsa-miR-200b-3p hsa-miR-15a-5p hsa-miR-493-3p hsa-miR-34b-3p hsa-miR-4509 hsa-miR-6716-5p hsa-miR-550a-3p hsa-miR-1178-3p hsa-miR-214-3p hsa-miR-451a hsa-miR-6760-5p hsa-miR-624-5p hsa-miR-185-5p hsa-miR-584-5p hsa-miR-2054 hsa-miR-664b-3p hsa-miR-17-5p hsa-miR-5696 hsa-miR-4744 hsa-miR-302d-5p hsa-miR-302b-5p
hsa-miR-3134 hsa-miR-146a-5p hsa-miR-21-5p hsa-miR-6510-5p hsa-miR-195-5p hsa-miR-6766-5p hsa-miR-125a-5p hsa-miR-9-3p hsa-miR-34a-5p hsa-miR-106a-5p hsa-miR-579-3p hsa-miR-3152-3p hsa-miR-892b hsa-miR-2114-5p hsa-miR-146b-5p

microRNA set: Toll Like Receptor 5 (TLR5) Cascade
